Organism: Homo sapiens
Source: ChEA3 tissue library, adipose
Content: genes co-expressed with the factor in samples of this tissue

Co-expressed genes (300):
ZBED5, ARL14EP, TLR10, IKZF5, SERTAD4, MED12L, PRPF39, SLC38A11, TGIF2, DAPP1, TEX21P, PAN3, AIPL1, RALYL, NINL, GAD2, STX1B, RTEL1P1, ABHD18, ZNF678, CYP4F3, OTUD1, TBX5, PDE6B, PAX6,
GPR22, KPNB1, GOLGA1, PCDHA5, EIF2B1, CAMK2B, XKR6, WHAMMP2, PRLHR, DNAJC25, CACNG2, HS3ST2, HAUS3, CCDC144CP, TMCO6, RBM43, CA13, SLC17A8, KICS2, LIPH, KBTBD4, GNAZ, YWHAQP5, CENPQ, KRABD5,
CNGB1, ATG5, EPPK1, USP49, BMPR1AP1, COX11, CBLL1, TMPRSS3, RP11-503N18.5, CLEC1A, SLC35F1, SIM2, CREG2, TFAP2C, GCNT4, PLCE1, THAP5, IL5RA, REV1, CARD8, NUP43, PPARA, ASB8, TVP23A, KCNJ2,
CCDC82, CES3, TTC9C, RP11-583F2.1, EEF1A1P14, HMG20A, C11orf58, RAP2C, RP11-617J18.1, PAX1, COG7, TRIM41, DCUN1D4, SRSF6, ONECUT2, TMEM144, GPR135, APOBEC3D, AL513523.1, AL513523.2, EXOC1, ZDHHC2, OCLN, AMER3, RUNX3,
NPAS3, DLX6, ANO5, ARL8B, ZNF570, EML1, H4C15, SLFN13, IFT56, MTA2, AC073065.3, CNOT7, PRRG3, GID8, CYP1A2, IP6K2, AC073055.2, TIA1, TSR2, TLR3, CTSLP2, REEP1, TNFSF13B, MIS18BP1, HSBP1L1,
FANK1, CLK1, SYT14, ADH6, ERVMER34-1, ST7L, S100PBP, SYT5, ANKS1B, NSMCE4A, RP5-994D16.11, FBXL17, PRKACB, HEPACAM, SLC14A1, FAM110B, ACVR2A, GAREM1, ACSL6, CCNI2, ZNF449, CDC42SE2, SHANK2, ZNF182, FOXL2NB,
APBA1, TRMT13, ASB15, P2RX4, CHMP5, TRNT1, PCMTD2, SCYL3, RNF146, EIF5A2, PDE10A, ZBTB14, SKIDA1, B3GNT7, ARGLU1, ZNF100, RP11-229P13.2, CALCOCO2, EYA1, ZNF25, ANKRD49, CPEB1, TOX4, ACOT9, CD226,
CCDC191, COMMD4, METTL9, NOVA1, OXR1, ZNF540, IFT88, AP000925.2, PTS, CCDC117, ZNF204P, MOGAT3, SLC35A1, CDH15, RP11-480O10.2, GNAQ, LUC7L3, LGALSL, SLC3A1, OSBPL6, SLTM, MYEF2, SLC25A27, CCDC121, LARP7,
CRYGS, PPWD1, KLHL8, OPTN, KAT8, NRXN3, NUDT6, CTD-2369P2.10, BDH2, DNAJA2, EXPH5, LRRC4C, TUBE1, RPL22, CRBN, MEOX2, RWDD3, SNX27, GABBR2, ZNF700, RP11-350G24.2, PHIP, VAMP2, KRABD4, AHDC1,
ZSCAN9, ZFAND1, KLHL7, CSMD1, CEP41, UPF2, ZNF836, SH2D4A, FBXO3, RND2, METTL4, PLSCR4, ZNF502, ZNF823, VPS33A, MPZL3, NEK3, PHF14, CLDND1, ANAPC4, HOXA5, RFC3, GPBP1L1, MFSD8, ZNF211,
RPS7P4, PXMP4, ZRANB2, NECAP2, TBCEL, MRFAP1L1, SRSF11, NMD3, HINFP, CEP57, GID4, NOSTRIN, FRA10AC1, IREB2, LRRC39, LRRCC1, SNAP23, TMEM245, LRRC69, RP11-334E6.2, NUDT12, FNTA, THOC1, FMO4, ZMAT1,
CGGBP1, PSEN1, EPM2AIP1, PDCD6IP, ANAPC16, GABPA, ZNG1E, KRCC1, SMIM7, PDP1, MEAF6, WDR31, ZNF84, CCDC170, PHTF2, TSLIG2, CARMIL1, TVP23B, HARS2, DHX40, CCNDBP1, ABCA11P, SNAPC5, ATG14, PJVK

Transcription factor: ZSCAN26 (zinc finger and SCAN domain containing 26)
